telomerase activity
Aspergillus nidulans FGSC A4, Gene Ontology annotations

Catalysis of the reaction: a 2'-deoxyribonucleoside 5'-triphosphate + DNA(n) = diphosphate + DNA(n+1) using an internal RNA template that encodes the telomeric repeat sequence.

Identifier: GO:0003720
Synonyms: telomerase RNA reverse transcriptase activity; telomerase, catalyst
Parent terms: is a RNA-directed DNA polymerase activity
Aspect: molecular function
Evidence codes: IBA biological aspect of ancestor; IEA electronic annotation

Genes annotated directly (2):
- ANIA_03753 (telomerase reverse transcriptase): enables, IBA; IEA
- ANIA_04797 (telomere repeat binding factor family protein): contributes to, IBA
